PRKAA1 (protein kinase AMP-activated catalytic subunit alpha 1)
Homo sapiens, KEA3, STRING.bind library

Content: physical partners from STRING

Interacting proteins (51):
SESN3, ULK2, RB1CC1, YAP1, SGK1, CDK16, RPS6KB1, PRKAB2, SLC2A13, TEN1-CDK3, STRADA, FKBP5, SLC2A6, CAMKK1, CDK18, A1BG-AS1, CDK2, SESN2, PRKAG2, SLC2A10, PRKACB, SGK2, PRKAB1, CAB39, RPS6KB2,
PRKAR2A, OXSR1, CDK14, ACACA, PRKAG3, PRKAA2, STK39, PRKAR1A, CAB39L, POLH, ATG101, ULK3, CAMKK2, ATG13, STRADB, SLC2A12, CDK1, ULK1, PRKACG, SLC2A8, CDK17, SGK3, CDK15, PRKACA, CDK3,
PRKAG1
